Organism: Homo sapiens
Source: Enrichr library DSigDB
Set type: genes related to a drug: targets, kinase assay hits, perturbation signatures and literature links
Resource: http://tanlab.ucdenver.edu/DSigDB/DSigDBv1.0/

Genes (29):
- ABCB4 (ATP binding cassette subfamily B member 4)
- ACOX1 (acyl-CoA oxidase 1)
- ACSL1 (acyl-CoA synthetase long chain family member 1)
- ACTB (actin beta)
- ALAS1 (5'-aminolevulinate synthase 1)
- ANGPTL4 (angiopoietin like 4)
- APOA2 (apolipoprotein A2)
- APOA5 (apolipoprotein A5)
- CPT1A (carnitine palmitoyltransferase 1A)
- CYP2B6 (cytochrome P450 family 2 subfamily B member 6)
- CYP4A11 (cytochrome P450 family 4 subfamily A member 11)
- CYP7A1 (cytochrome P450 family 7 subfamily A member 1)
- DDIT3 (DNA damage inducible transcript 3)
- ESR1 (estrogen receptor 1)
- FABP1 (fatty acid binding protein 1)
- HADHA (hydroxyacyl-CoA dehydrogenase trifunctional multienzyme complex subunit alpha)
- HMGCR (3-hydroxy-3-methylglutaryl-CoA reductase)
- HMGCS2 (3-hydroxy-3-methylglutaryl-CoA synthase 2)
- NFE2L2 (NFE2 like bZIP transcription factor 2)
- PDK4 (pyruvate dehydrogenase kinase 4)
- PLIN2 (perilipin 2)
- POR (cytochrome p450 oxidoreductase)
- PPARD (peroxisome proliferator activated receptor delta)
- PPARG (peroxisome proliferator activated receptor gamma)
- SCD (stearoyl-CoA desaturase)
- SLC22A11 (solute carrier family 22 member 11)
- SLC22A12 (solute carrier family 22 member 12)
- THRB (thyroid hormone receptor beta)
- TXNIP (thioredoxin interacting protein)

Set: Perfluorononanoic acid CTD 00003375
